Organism: Homo sapiens
Source: ChEA3 tissue library, liver
Content: genes co-expressed with the factor in samples of this tissue

Co-expressed genes (300):
USP15 UBR1 BRCA2 FRYL USP24 ZGRF1 RP4-814D15.1 RIF1 AC002543.2 RP11-474L11.5 BMP2K ZNF850 H2AC21 LRBA DDX18P5 PPIP5K2 KCTD9P1 MMS22L RP11-506H20.2 ATAD2B EPB41 HERC1 GAPVD1 ZNF207 SPTB
TAS2R64P YOD1 ANK1 H1-5 SPTA1 DPY19L2P1 CEP192 H2AC20 GPR52 NBAS RAPGEF2 KNL1 POLQ H2BC9 PSME4 DENND4A TAFA2 H2BC14 NRSN1 VPS13C CHD1 USP32 RP11-712B9.6 H1-4 MDN1
SMCHD1 DCP2 RANBP2 H1-2 SLC25A21 H2AC7 ATP11B H4C14 DDHD1 NPAT H3C7 RP1-224A6.8 AC005730.2 MIS18BP1 H1-3 ITGA4 RP13-228J13.6 H2AC13 SNRPGP18 CDC27 ZNF460 CLASP2 AC005477.1 CENPC H3C12
EIF4EP1 HELLS TAL1 MARK2P8 AC073850.6 H4C5 TRA2B RP11-665C16.1 SPN RAPGEF6 ATP6V0A2 BTRC RP11-575G13.2 JARID2 INTS6L ASPM H3C2 PIKFYVE CSNK1G2P1 H2BC5 GAB1 CD36 AC007256.5 AC013474.4 DNAJC6
H2AC15 IFNK XPO4 TFRC H2BC27P H4C6 H2BC10 AC013429.5 H3C11 SMG1P4 RBM15 CENPE H2BC17 AFG2A RSL24D1P8 FNIP1 SMG1P3 SENP6 CTD-2566J3.2 SLC25A37 VPS13A KNTC1 GPCPD1 RHAG ABCB10
NUP153 FANCM H2BC3 RP11-549L6.2 AMMECR1 WRN BIRC6 RP11-177N22.2 LBR FTH1P25 KBTBD8 ICAM4 HMGB1P30 DCAF13P3 PHF6 TAF4B ADD2 PLCG2 RP13-228J13.8 RP11-17E4.1 ATM RBL1 CPOX KNOP1P2 SP4
SOFU1 CTD-2381F24.1 DUTP7 CA8 CCP110 RP11-95I19.2 ANKRD61 TAS2R30 KCNH2 H4C11 RNF144A RP11-420A21.1 TMPO PLK4 EPS15 TANC1 DPRXP1 TRIM59 ETF1P2 RP11-174F8.1 H3C13 RP11-43D4.2 H3C3 RP11-477L16.2 H2BC12
HIPK1 RFESD QTRT1P1 GPATCH2L ARHGAP19 RP11-288K12.1 PSMD10P1 PDS5B MOB1B DYRK1A ZNF551 H2BC26 TAS2R50 HAUS6 GPR22 MORC3 RP11-107K17.2 H2BC13 ZEB2 FBXO5 KIF18A CCDC144CP RLIM TAS2R19 SRSF10
RP11-381E24.4 RP11-366I13.3 JAK2 H2BC8 AC019070.1 G2E3 KATNBL1P3 RP11-10L12.2 XK BLM KDM5A HECTD4 ASIC4 USP34 PRG3 RP11-224O19.4 SHLD2P2 CPSF2 CLCN3 DCUN1D1 RP11-475E11.2 ARMC8 RP1-168P16.3 H2AC18 BACH1
UBR5 SACK1A RP11-225N10.3 SYCP2L MFHAS1 H2AC12 RP11-95I19.1 NPM1P26 GS1-165B14.2 RP11-397P13.6 TMPPE FECH PCM1 AC007919.19 RP11-673D15.9 TMEM14EP RP11-812I20.2 HMGB3P14 PCF11 NCAPG RICTOR ALMS1 NDUFA5P2 KIT DPY19L2
HSPE1P13 CEP295 H3C1 HLTF ZNF175 PRG2 ZNF8-ERVK3-1 CEP97 KIF20B AC005042.2 TRIP12 FUBP1 RP11-430C7.2 ITM2BP1 KIF24 NUP58 PIP5K1B AC159540.14 GYPB KIF15 HBS1L RYKP1 AP004290.1 RPL39P26 DDX6
PPP6R3 HBBP1 SDHCP3 SREK1 KEL BRIP1 MTREX PPEF2 AP004289.2 KLF4P1 RPSAP13 RP11-209D20.2 STXBP5 SIGLEC6 ZNF90P1 SEPTIN14P12 USP37 AGO2 PPP1R12A TAS2R63P AC092881.1 RP11-477E3.2 RAD51B FANCD2 H4C13

Transcription factor: ZNF451 (zinc finger protein 451)
